Organism: Nakaseomyces glabratus CBS 138
Source: Gene Ontology annotations
Aspect: molecular function
Evidence codes: IEA electronic annotation

Genes annotated directly (1):
- CAGL0M01474g: enables, IEA

Further genes annotated to more specific terms (18):
CAGL0M05863g CAGL0H10318g CAGL0L08250g CAGL0J10934g CAGL0F08151g CAGL0M05203g CAGL0G10021g CAGL0K07964g CAGL0G01584g CAGL0L02057g CAGL0G04059g CAGL0I06688g CAGL0J06842g CAGL0J09878g CAGL0J11792g CAGL0D05478g CAGL0A03630g CAGL0A02695g

GO term: general transcription initiation factor activity
A molecular function required for core promoter activity that mediates the assembly of the RNA polymerase holoenzyme at promoter DNA to form the pre-initiation complex (PIC). General transcription factors (GTFs) bind to and open promoter DNA, initiate RNA synthesis and stimulate the escape of the polymerase from the promoter. Not all subunits of the general transcription factor are necessarily present at all promoters to initiate transcription. GTFs act at each promoter, although the exact subunit composition at individual promoters may vary.
Identifier: GO:0140223
Synonyms: basal transcription factor activity; general transcription factor activity; GTF activity
Parent terms: is a molecular_function
Child terms with annotated genes: RNA polymerase III general transcription initiation factor activity (6); RNA polymerase I general transcription initiation factor activity (2); RNA polymerase II general transcription initiation factor activity (10)
